GO term: L-methionine:glyoxylate transaminase activity
Species: Macaca mulatta
Database: Gene Ontology annotations
Description: Catalysis of the reaction: glyoxylate + L-methionine = 4-methylsulfanyl-2-oxobutanoate + glycine.
Identifier: GO:0050094
Synonyms: methionine-glyoxylate transaminase activity
Parent terms: is a L-methionine:oxo-acid transaminase activity
Aspect: molecular function
Evidence codes: IEA electronic annotation

Genes annotated directly (1):
- AADAT (aminoadipate aminotransferase): enables, IEA
